Organism: Gallus gallus
Source: miEAA, miRBase Seed family mature

microRNAs (1):
gga-miR-1786

microRNA set: UUCUUUU
